Primary agammaglobulinemia
Homo sapiens, Enrichr library Rare Diseases GeneRIF Gene Lists

Set type: genes associated with a disease
Resource: https://www.ncbi.nlm.nih.gov/gene/about-generif

Genes (37):
PPP3CA, TCIRG1, CD19, MAP3K14, TNFRSF11A, ICOSLG, CXCL12, TLR8, TNFSF13, BLNK, IGHM, OSTM1, YWHAZ, S1PR1, CLCN7, TEC, BTK, TNFRSF13B, PLCG2, PIK3CD, DNMT3B, KMT2D, MYC, BCL2, CXCR4,
AKT1, STAT3, CD79B, IGF1R, TNFSF13B, ZBTB24, FLT3, MOGS, CALM1, IL12RB1, FCGR2A, TLR9
